Compound: DEOXYURIDINE MONOPHOSPHATE
Species: Homo sapiens
Database: Probes & Drugs

Targets (4):
- TMP1: inhibitor
- THYA: substrate; covalent; biochemical pActivity 5.65
- TC00.1047053509151.130: biochemical pActivity 4.74
- TYMS (thymidylate synthetase): substrate; covalent; biochemical pActivity 5.52
